UBE2K (Homo sapiens): relations recorded in curated interaction databases

UBE2K interacts with ADAL (IntAct) [PMID 32814053]; AMFR (BioGRID) [PMID 16868077]; ANAPC11 (BioGRID) [PMID 17632060, 18662541, 24930963]; ANXA7 (BioGRID) [PMID 26496610]; ARL15 (IntAct/BioGRID) [PMID 28514442, 33961781]; BAG3 (BioGRID) [PMID 23824909]; BARD1 (BioGRID) [PMID 21965653]; BFAR (IntAct/BioGRID) [PMID 19549727, 32296183, 32814053]; BIRC7 (IntAct/BioGRID) [PMID 19549727, 32814053]; BIRC8 (IntAct/BioGRID) [PMID 19549727, 32814053]; BRCA1 (BioGRID) [PMID 17873885, 19712108, 21965653, 23246971]; BRD4 (BioGRID) [PMID 32416067]; BRK1 (IntAct) [PMID 32814053]; CAMK2A (IntAct) [PMID 32814053]; CASP12 (BioGRID) [PMID 18710920]; CBLC (IntAct/BioGRID) [PMID 19549727, 32814053]; CCNB1 (IntAct/BioGRID) [PMID 20965177]; CCNC (IntAct/BioGRID) [PMID 32296183]; CCNF (BioGRID) [PMID 33729478]; CDC6 (IntAct/BioGRID) [PMID 21988832]; CIAO2B (IntAct) [PMID 32814053]; DDI1 (IntAct/BioGRID) [PMID 25416956]; DDIT4 (IntAct) [PMID 32814053]; DEK (IntAct/BioGRID) [PMID 30021884]; DIABLO (BioGRID) [PMID 20537984, 35027744].
UBE2K interacts with DLD (IntAct/BioGRID) [PMID 29128334]; DSTYK (IntAct/BioGRID) [PMID 17353931]; DTX3 (IntAct/BioGRID) [PMID 19549727, 25416956, 32296183]; DTX3L (IntAct/BioGRID) [PMID 19549727, 32814053]; DZIP3 (BioGRID) [PMID 19549727]; EXOSC7 (IntAct/BioGRID) [PMID 32296183]; FAM163A (IntAct) [PMID 32814053]; FASTKD5 (IntAct) [PMID 32814053]; FZR1 (BioGRID) [PMID 18485873]; GLIPR1L2 (IntAct) [PMID 32814053]; GNB2 (IntAct) [PMID 32814053]; H3C1 (BioGRID) [PMID 32451438]; H3C10 (BioGRID) [PMID 32451438]; H3C11 (BioGRID) [PMID 32451438]; H3C12 (BioGRID) [PMID 32451438]; H3C2 (BioGRID) [PMID 32451438]; H3C3 (BioGRID) [PMID 32451438]; H3C4 (BioGRID) [PMID 32451438]; H3C6 (BioGRID) [PMID 32451438]; H3C7 (BioGRID) [PMID 32451438]; H3C8 (BioGRID) [PMID 32451438]; HELLS (BioGRID) [PMID 31417184]; HERC5 (BioGRID) [PMID 35671810]; HLA-B (IntAct) [PMID 17353931]; HNRNPA1 (BioGRID) [PMID 26344197].
UBE2K interacts with HNRNPH1 (BioGRID) [PMID 26760575]; HNRNPL (BioGRID) [PMID 28611215]; HSFY1 (IntAct) [PMID 32814053]; HSFY2 (IntAct) [PMID 32814053]; HSPA1A (BioGRID) [PMID 32687490]; HSPA1B (BioGRID) [PMID 32687490]; HSPA7 (BioGRID) [PMID 32687490]; HSPA8 (BioGRID) [PMID 32687490]; HTT (BIND/IntAct/BioGRID/HPRD) [PMID 8702625, 9700202, 17500595, 23275563, 32451438, 32814053]; IKBKE (IntAct) [PMID 17353931]; IQCB1 (IntAct/BioGRID) [PMID 21565611]; ITCH (BioGRID) [PMID 22496338, 30017913]; ITSN1 (IntAct/BioGRID) [PMID 21900206]; KLF16 (IntAct/BioGRID) [PMID 26496610]; KRIT1 (IntAct/BioGRID) [PMID 32296183]; LAMTOR1 (IntAct) [PMID 32814053]; LRRK2 (IntAct) [PMID 31046837]; LRSAM1 (BioGRID) [PMID 19549727]; MAP3K1 (BioGRID) [PMID 25260751]; MAPT (IntAct) [PMID 35063084]; MARCHF3 (IntAct/BioGRID) [PMID 19549727, 32814053]; MARCHF7 (IntAct/BioGRID) [PMID 16868077, 18410486, 19549727, 32296183]; MAX (BIND) [PMID 12808131]; MDM2 (BioGRID) [PMID 15280377, 21965653, 23933584, 30017913]; MEOX2 (BioGRID) [PMID 32296183].
UBE2K interacts with MID1 (IntAct/BioGRID) [PMID 19549727, 32296183]; MID2 (IntAct/BioGRID) [PMID 32296183]; MIPOL1 (IntAct/BioGRID) [PMID 25416956, 32296183]; MKRN2 (BioGRID) [PMID 19549727]; MKRN3 (IntAct/BioGRID) [PMID 19549727, 32814053]; MYC (BIND) [PMID 12808131]; NCOA2 (IntAct/BioGRID) [PMID 26496610]; NEDD4L (BioGRID) [PMID 17429078, 22496338]; NEDD8 (IntAct/HPRD) [PMID 9857030, 32814053]; NFKB1 (HPRD) [PMID 9535861]; NME2 (IntAct) [PMID 17353931]; NSMCE1 (BioGRID) [PMID 22992278]; NUB1 (BioGRID) [PMID 16877356]; NXF1 (BioGRID) [PMID 10668806]; PAX6 (IntAct/BioGRID) [PMID 32296183]; PDS5A (IntAct/BioGRID) [PMID 26496610]; PEDS1 (BioGRID) [PMID 26344197]; PEDS1-UBE2V1 (BioGRID) [PMID 26344197]; PHF20 (IntAct/BioGRID) [PMID 26496610]; PIAS4 (BIND/IntAct/BioGRID/HPRD) [PMID 15383276]; PICK1 (IntAct/BioGRID) [PMID 32296183]; PJA1 (BioGRID) [PMID 21461837]; PLPBP (BioGRID) [PMID 35831314]; PLXDC2 (BioGRID) [PMID 33961781]; PPP1R10 (IntAct/BioGRID) [PMID 26496610].
UBE2K interacts with PRKN (BioGRID) [PMID 24647965]; PRNP (BioGRID) [PMID 36543142]; PRPF40A (IntAct/BioGRID) [PMID 21900206]; PRRG4 (IntAct/BioGRID) [PMID 21988832]; PRUNE2 (IntAct) [PMID 32814053]; PUF60 (IntAct/BioGRID) [PMID 26496610]; QARS1 (IntAct/BioGRID) [PMID 26496610]; RAB1A (BioGRID) [PMID 26344197]; RBCK1 (IntAct/BioGRID) [PMID 19549727, 32814053]; RC3H2 (BioGRID) [PMID 26489670]; REL (IntAct/BioGRID) [PMID 25416956, 27107012]; RIGI (BioGRID) [PMID 17719635, 32513696]; RING1 (IntAct/BioGRID) [PMID 19549727, 32296183, 32814053]; RLIM (BioGRID) [PMID 26592444, 32416094]; RNF111 (IntAct/BioGRID) [PMID 19549727, 32814053]; RNF114 (IntAct/BioGRID) [PMID 19549727, 32814053]; RNF125 (IntAct/BioGRID) [PMID 19549727, 32296183]; RNF126 (BioGRID) [PMID 22992278]; RNF138 (IntAct/BioGRID) [PMID 16714285, 19549727, 25416956, 27173435, 28514442, 32296183 and 3 more]; RNF144A (BioGRID) [PMID 19549727]; RNF151 (BioGRID) [PMID 22992278]; RNF166 (IntAct/BioGRID) [PMID 32296183]; RNF167 (IntAct/BioGRID) [PMID 19549727, 32814053, 33650289]; RNF182 (IntAct/BioGRID) [PMID 32296183]; RNF183 (IntAct/BioGRID) [PMID 32296183].
UBE2K interacts with RNF185 (IntAct/BioGRID) [PMID 17558393, 19549727, 32296183]; RNF2 (IntAct/BioGRID) [PMID 11513855, 19549727, 32814053]; RNF213 (IntAct/BioGRID) [PMID 26496610, 34269483]; RNF31 (BioGRID) [PMID 30017913]; RNF32 (IntAct/BioGRID) [PMID 19549727, 32814053]; RNF4 (BioGRID) [PMID 19549727]; RNF41 (IntAct/BioGRID) [PMID 19549727, 32814053]; RNF5 (IntAct/BioGRID) [PMID 19549727, 25416956, 32296183, 32814053]; RPS27A (DIP/BioGRID) [PMID 16007098, 18264111, 35271311]; SDCBP (IntAct/BioGRID) [PMID 32296183]; SDCCAG8 (IntAct/BioGRID) [PMID 26496610]; SENP1 (BioGRID) [PMID 21098080]; SETDB1 (BioGRID) [PMID 32451438]; SH3RF1 (BioGRID) [PMID 32296183]; SIAH1 (IntAct/BioGRID) [PMID 19549727, 25416956, 32814053]; SKIC8 (BioGRID) [PMID 22939629]; SMURF1 (BioGRID) [PMID 20804422]; SPSB1 (IntAct) [PMID 32814053]; SPSB2 (IntAct) [PMID 32814053]; SUMO1 (BIND); SYNCRIP (IntAct) [PMID 32814053]; TATDN1 (BioGRID) [PMID 35831314]; TCAP (IntAct) [PMID 32814053]; TMEM276 (IntAct/BioGRID) [PMID 26496610, 27173435, 28514442, 33961781]; TP53 (BioGRID/HPRD) [PMID 10634809, 23933584].
UBE2K interacts with TP53BP1 (IntAct) [PMID 32814053]; TPT1 (BioGRID) [PMID 28846114]; TRAF7 (BioGRID) [PMID 19549727]; TRAIP (IntAct/BioGRID) [PMID 19549727, 32814053]; TRIM2 (IntAct/BioGRID) [PMID 19549727, 32814053]; TRIM27 (IntAct/BioGRID) [PMID 19549727, 27107012, 32296183, 32814053]; TRIM3 (HPRD) [PMID 11513855]; TRIM31 (IntAct/BioGRID) [PMID 19549727, 32296183, 32814053]; TRIM34 (BioGRID) [PMID 19549727]; TRIM35 (IntAct/BioGRID) [PMID 19549727, 32296183, 32814053]; TRIM39 (IntAct/BioGRID) [PMID 19549727, 25416956, 32296183, 32814053]; TRIM43 (IntAct/BioGRID) [PMID 19549727, 32814053]; TRIM5 (IntAct/BioGRID) [PMID 19549727, 32296183, 32814053]; TRIM50 (IntAct/BioGRID) [PMID 32296183]; TRIM63 (BioGRID) [PMID 17426036]; TRIM67 (BioGRID) [PMID 36215168]; TSN (IntAct/BioGRID) [PMID 32296183]; TXN (BioGRID) [PMID 22939629]; TXNDC17 (BioGRID) [PMID 22939629]; TYMS (BioGRID) [PMID 22939629]; UBA1 (IntAct/BioGRID) [PMID 2265617, 8125920, 9857030, 17597759, 25260751, 26496610 and 5 more]; UBA5 (BioGRID) [PMID 17825256]; UBA52 (DIP/BioGRID) [PMID 16007098, 18264111, 35271311]; UBB (DIP/BioGRID) [PMID 16007098, 18264111, 26592444, 35271311]; UBC (IntAct/DIP/BioGRID) [PMID 9857030, 11916981, 16007098, 16868077, 18264111, 20826778 and 13 more].
UBE2K interacts with UBE2D2 (BioGRID) [PMID 26344197]; UBE2I (BioGRID) [PMID 15723079, 18691969, 21098080, 21139563, 26344197, 29773808]; UBE2N (IntAct/BioGRID) [PMID 25260751, 26344197]; UBE2V1 (IntAct/BioGRID) [PMID 25260751, 26344197]; UBL4A (IntAct/BioGRID) [PMID 26496610]; UBLCP1 (BioGRID) [PMID 35831314]; UBOX5 (BioGRID) [PMID 19549727]; UCHL1 (IntAct) [PMID 32814053]; UHRF2 (BioGRID) [PMID 19549727]; USP1 (BioGRID) [PMID 28270494]; VHL (IntAct) [PMID 17353931, 32814053]; VPS11 (IntAct) [PMID 32814053]; WDR1 (BioGRID) [PMID 22939629]; WFS1 (IntAct) [PMID 32814053]; WWP2 (BioGRID) [PMID 22496338]; ZDHHC17 (IntAct/BioGRID) [PMID 24705354]; ZFTRAF1 (IntAct/BioGRID) [PMID 26496610, 27173435, 28514442, 33961781]; ZNF384 (BioGRID) [PMID 27107012]; ZRANB1 (BioGRID) [PMID 35944360].